Transcription factor: ZNF19 (zinc finger protein 19)
Species: Homo sapiens
Database: ChEA3 tissue library, innate immunity
Content: genes co-expressed with the factor in samples of this tissue

Co-expressed genes (300):
RP11-111M22.2, C2orf81, EFCAB5, ELAPOR1, LRRC74B, PKD1L2, SLC9A4, GCNT3, TCTN1, KIR3DX1, CCNB3P1, RP11-307A17.2, ZNF665, CFAP221, EFCAB6, MRPS17P1, MGAT4C, C8orf34, NOS1, GPLD1, RP11-44D5.1, SPINK9, ABO, ACSBG1, KIF6,
GALR1, PLPP2, PCDHB1, RHD, AGBL4, MYCBPAP, HERC2P8, ZNF99, EFCAB12, KLRD1, SPATA6L, MCF2L2, PGM5P2, CIMIP5, USHBP1, CHST6, TOGARAM2, HERC2P5, CFAP97D1, TRIM73, MEIOC, HYKK, CFAP92, RASSF6, GSTO2,
CFAP74, CYP3A5, TSPAN10, KLC3, SLC36A2, SERPINA10, RNF207, RP11-749H20.3, SPIRE2, CCDC169, ODCP, TMPRSS4, HTN1, EML6, SCRG1, LRRC74BNL, C12orf43, FOXL2NB, TCF23, NANOG, MYLK3, SAG, WTIP, FAM221A, OPRD1,
ZBTB8B, IYD, AL023875.1, ZNF829, LYPD5, SACK1F, RP5-994D16.11, MANSC1, KCNV1, FUT1, FBXL18, DENND2C, CLDN4, RP5-1198O20.5, RNFT2, ZNF493, GRM6, LCTL, HSD17B2, ASPA, ALG14, MOGAT3, POTEC, FGF13, RASEF,
C6orf132, CYB5R5, RP11-154D6.2, GNRHR2, GYG2P1, SLC15A1, AC005281.1, GADL1, PLA2R1, ZNF891, KCNA7, CFAP69, RP11-402K9.1, CCDC122, GRAMD4P3, RP11-15G8.1, CTD-2554C21.2, ATP10B, CA5A, NPFFR1, RPS6KA5, ZNF788P, TFAP4, APELA, TRIM72,
ZNF383, EPPIN, SPATA31A7, CYP1A2, IGSF9, PPIAL4G, C4orf36, ZNF442, GDPGP1, LCLAT1, ZNF66, KCNJ6, KCNE4, RP11-551L14.4, ATP1A4, ZNF835, ADGRF1, TRIML2, EFCAB3, MIXL1, ZNF527, PGBD4, SLC27A5, AC073065.3, HNRNPA1P54,
DEPDC4, CATSPERG, CA14, DMAC2L, PDE11A, SLC35G5, CYP27C1, FBXO15, C12orf60, GLB1L3, PDE6A, GGT6, ONECUT3, LRRC2, REXO1L1P, FAM228B, INMT, AARD, SLFN12L, MMS22L, SLC1A6, AP002962.1, POU2AF1, KLB, CTD-2521M24.4,
RP11-313J2.1, ADGRD2, EFCAB11, ZBTB8A, ZC3H8, C10orf67, GTF2IRD2, CTCFL, PIPSL, WDR31, TYRO3, POLN, ZNF573, OLA1P3, CRX, RP11-455G16.1, ASB4, RBFOX3, DDX50P1, NEK5, SIRT5, POTEI, CYP4F8, OR7D2, CCDC158,
ZNF585B, ARHGAP28, B3GALT5, PTPN3, IQANK1, WFDC1, TMEM213, TMEM212, GJD2, MS4A10, DNAH2, GDNF, COL28A1, MINAR2, ETFBKMT, TRAPPC3L, AC009237.8, METTL8, RP1-296G17.3, LINGO4, MOBP, ZNF280B, SPP2, AC005176.2, ZNF716,
AC073551.1, PPP1R13L, AC156455.2, WDR93, RP5-1000K24.2, CDH7, GEMIN6, STMND1, GREB1, IRAK1BP1, ZNF793, ADAM32, ZNF506, CDKL5, AKR1B15, NPAP1, PCDHA5, MORN3, PNLIPRP1, RAD51D, MYO3B, ASB3, ADAMTSL3, ZC3H11D, GTF2IP7,
SCLY, ZNF426, VWA3B, RP11-153I24.5, SYT12, CRYZL1, ABRAXAS1, CHST12, SMIM31, PRSS27, MYO15A, MROH7, ZNF774, RAD54L2, ADH4, MAB21L3, SLC3A1, HLA-V, ZNF26, INO80C, ZDHHC15, NXNL2, AC008132.13, OTUD6A, PDZD7,
ZNF268, RSPH10B, AC109486.1, PTCHD1, EXPH5, SULT1B1, STPG1, CA5B, ANKRD36BP2, PLIN5, FUT2, ZNF70, PRDM5, PLXDC1, LIPH, SPTLC3, CNKSR3, MS4A2, CRPPA, MECOM, ACSM2A, CYP17A1, RDH16, FAM107A, GDA
